GO term: purine nucleotide uniporter activity
Species: Mus musculus
Database: Gene Ontology annotations
Description: Catalysis of the active transport of purine nucleotides across a membrane by a mechanism involving conformational change, where energy for active transport is derived from membrane potential if the solute is charged.
Identifier: GO:0160042
Parent terms: is a purine nucleotide transmembrane transporter activity; is a membrane potential driven uniporter activity
Aspect: molecular function
Evidence codes: IDA direct assay; IEA electronic annotation; IMP mutant phenotype; ISO sequence orthology

Genes annotated directly (1):
- Slc17a9 (solute carrier family 17, member 9): enables, IDA PMID:23876310; IMP PMID:24962569; IDA (part of purine nucleotide import into lysosome; occurs in lysosomal membrane; has input ATP(4-); has output ATP(4-)) PMID:27477609; IEA; 1 more
